NCI-H716
Homo sapiens, Harmonizome dataset Sanger Dependency Map Cancer Cell Line Proteomics

Link: https://cellmodelpassports.sanger.ac.uk/passports/SIDM00779
Set type: cell line
Association: gene-cell line associations by differential expression of genes across cell lines
Measurement: protein expression by mass spectrometry

Higher abundance (96):
AGA AGR2 AHDC1 AIMP1 AKR1C3 AKR1C4 AMMECR1 ANAPC10 ARMC8 BRCA2 C11orf58 CAMK2D CARHSP1 CD276 CFDP1 CKB COX6A1 CST3 DNM3 DTX4 EEFSEC EIF1B EIF6 EML4 EPHB4
FGFR2 FLYWCH2 FOXK1 GCG GCHFR GEMIN2 GPHN GTPBP3 GUCA2B HAUS8 HEATR3 HSPA2 IDE IGFBP2 ITGA1 KIAA1671 LARP4B LOC105371242 MAP7 MBNL1 MDK MIA2 MRGBP MSRB2 MTSS1
NAGLU NCR3LG1 NDUFAB1 NDUFB9 NHERF1 NIBAN2 NOL3 NSMCE2 NT5C3A NUDT5 PBDC1 PCSK9 PDXDC1 PIKFYVE PLPP6 POLE4 POLR3D POP7 PTMS RANBP2 RAP1GAP RNF40 ROCK2 RPLP1 RPLP2
RPP25 SDE2 SDF4 SERF2 SH3BGRL3 SI SIGMAR1 SNUPN STIM2 TBC1D13 TIMP1 TOM1L1 TRIB1 UBAP2 VGF VPS37A VSNL1 WARS2 YTHDF1 ZC3H4 ZNF512B

Lower abundance (99):
- ACAD8 (acyl-CoA dehydrogenase family member 8)
- ACO2 (aconitase 2)
- ADD3 (adducin 3)
- AKAP10 (A-kinase anchoring protein 10)
- ALDH18A1 (aldehyde dehydrogenase 18 family member A1)
- ASCC1 (activating signal cointegrator 1 complex subunit 1)
- ATAD2 (ATPase family AAA domain containing 2)
- ATRX (ATRX chromatin remodeler)
- BAD (BCL2 associated agonist of cell death)
- C11orf98 (chromosome 11 open reading frame 98)
- CCDC90B (coiled-coil domain containing 90B)
- CD14 (CD14 molecule)
- CDC23 (cell division cycle 23)
- CEP97 (centrosomal protein 97)
- CHCHD1 (coiled-coil-helix-coiled-coil-helix domain containing 1)
- CLP1 (cleavage factor polyribonucleotide kinase subunit 1)
- CNST (consortin, connexin sorting protein)
- COA4 (cytochrome c oxidase assembly factor 4 homolog)
- CRBN (cereblon)
- CTNNBL1 (catenin beta like 1)
- CYC1 (cytochrome c1)
- DCAF13 (DDB1 and CUL4 associated factor 13)
- DDB1 (damage specific DNA binding protein 1)
- DDOST (dolichyl-diphosphooligosaccharide--protein glycosyltransferase non-catalytic subunit)
- DDX51 (DEAD-box helicase 51)
- DST (dystonin)
- EEF1G (eukaryotic translation elongation factor 1 gamma)
- EFTUD2 (elongation factor Tu GTP binding domain containing 2)
- FRA10AC1 (FRA10A associated CGG repeat 1)
- GANAB (glucosidase II alpha subunit)
- GAR1 (GAR1 ribonucleoprotein)
- GLMN (glomulin)
- GNAQ (G protein subunit alpha q)
- GOSR2 (golgi SNAP receptor complex member 2)
- GPATCH1 (G-patch domain containing 1)
- GUF1 (GTP binding elongation factor GUF1)
- HEMK2 (HemK methyltransferase 2, ETF1 glutamine and histone H4 lysine)
- HINT3 (histidine triad nucleotide binding protein 3)
- HNRNPUL2 (heterogeneous nuclear ribonucleoprotein U like 2)
- IFIT3 (interferon induced protein with tetratricopeptide repeats 3)
- IGHVII-60-1 (immunoglobulin heavy variable (II)-60-1 (pseudogene))
- ILF2 (interleukin enhancer binding factor 2)
- IQGAP3 (IQ motif containing GTPase activating protein 3)
- ITGAV (integrin subunit alpha V)
- LGALS8 (galectin 8)
- LOC105376797
- MALT1 (MALT1 paracaspase)
- MESTP4 (mesoderm specific transcript pseudogene 4)
- MGST1 (microsomal glutathione S-transferase 1)
- MMRN1 (multimerin 1)
- MRPL41 (mitochondrial ribosomal protein L41)
- MRPS27 (mitochondrial ribosomal protein S27)
- MRPS9 (mitochondrial ribosomal protein S9)
- MSRB3 (methionine sulfoxide reductase B3)
- MTHFD1L (methylenetetrahydrofolate dehydrogenase (NADP+ dependent) 1 like)
- NAALAD2 (N-acetylated alpha-linked acidic dipeptidase 2)
- NDUFA13 (NADH:ubiquinone oxidoreductase subunit A13)
- NEDE (nephropathy, progressive, with deafness)
- NEK5 (NIMA related kinase 5)
- NEK7 (NIMA related kinase 7)
- NNMT (nicotinamide N-methyltransferase)
- NOL9 (nucleolar protein 9)
- NUDT21 (nudix hydrolase 21)
- PDHA1 (pyruvate dehydrogenase E1 subunit alpha 1)
- PHYKPL (5-phosphohydroxy-L-lysine phospho-lyase)
- PI4K2B (phosphatidylinositol 4-kinase type 2 beta)
- PMPCA (peptidase, mitochondrial processing subunit alpha)
- PMPCB (peptidase, mitochondrial processing subunit beta)
- POLD3 (DNA polymerase delta 3, accessory subunit)
- PPP1CA (protein phosphatase 1 catalytic subunit alpha)
- PPP1R13L (protein phosphatase 1 regulatory subunit 13 like)
- PRPF19 (pre-mRNA processing factor 19)
- PRPF38A (pre-mRNA processing factor 38A)
- PRPF8 (pre-mRNA processing factor 8)
- PRPSAP1 (phosphoribosyl pyrophosphate synthetase associated protein 1)
- PTBP1 (polypyrimidine tract binding protein 1)
- PTGFRN (prostaglandin F2 receptor inhibitor)
- RAB8A (RAB8A, member RAS oncogene family)
- RBM4B (RNA binding motif protein 4B)
- RNPS1 (RNA binding protein with serine rich domain 1)
- RRP7A (ribosomal RNA processing 7 homolog A)
- SEC61G (SEC61 translocon subunit gamma)
- SLC7A3 (solute carrier family 7 member 3)
- SMARCA2 (SWI/SNF related BAF chromatin remodeling complex subunit ATPase 2)
- SNRPD1 (small nuclear ribonucleoprotein D1 polypeptide)
- SSRP1 (structure specific recognition protein 1)
- ST14 (ST14 transmembrane serine protease matriptase)
- STEAP3 (STEAP3 metalloreductase)
- TIAL1 (TIA1 cytotoxic granule associated RNA binding protein like 1)
- TIMM21 (translocase of inner mitochondrial membrane 21)
- TMEM132A (transmembrane protein 132A)
- TRA2B (transformer 2 beta homolog)
- TRBV7-6 (T cell receptor beta variable 7-6)
- TRIOBP (TRIO and F-actin binding protein)
- TTN (titin)
- VCPIP1 (valosin containing protein interacting protein 1)
- VDAC3 (voltage dependent anion channel 3)
- VWA5B2 (von Willebrand factor A domain containing 5B2)
- WAS (WASP actin nucleation promoting factor)
